# Recurrent seizure

Organism: Homo sapiens
Source: DisGeNET, all sources
Class: Disease or Syndrome

Score below 0.1, mostly text-mined (44):
IL1B KCNQ1 PVALB JRK ADK ANXA1 ALDH7A1 CASP3 DNM1 GABRA1 GABRG2 GDNF NR3C1 HSPA4 HTR6 IL1RN IL6 IRF6 KCNA1 KCNH2 KNG1 LEP MYH9 NFE2L2 PAEP
PIK3CA PIK3CB PIK3CD PIK3CG PPARG SCN1A SCN3A SCN5A SLC1A1 SLC18A2 SRF MFN2 DNM1L SMUG1 INPP5K LRFN4 PIGW MIR203A CCR2

UMLS: C0748607
